Organism: Homo sapiens
Source: Enrichr library DGIdb Drug Targets 2024
Set type: protein targets of a drug or compound
Resource: https://dgidb.org/

Genes (24):
- STK11 (serine/threonine kinase 11)
- TET2 (tet methylcytosine dioxygenase 2)
- BRCA2 (BRCA2 DNA repair associated)
- BRAF (B-Raf proto-oncogene, serine/threonine kinase)
- PTEN (phosphatase and tensin homolog)
- MLH1 (mutL homolog 1)
- FLT3 (fms related receptor tyrosine kinase 3)
- ATM (ATM serine/threonine kinase)
- ATR (ATR checkpoint kinase)
- ARID1A (AT-rich interaction domain 1A)
- IDH2 (isocitrate dehydrogenase (NADP(+)) 2)
- NRAS (NRAS proto-oncogene, GTPase)
- MYCN (MYCN proto-oncogene, bHLH transcription factor)
- IDH1 (isocitrate dehydrogenase (NADP(+)) 1)
- PARP1 (poly(ADP-ribose) polymerase 1)
- DNMT3A (DNA methyltransferase 3 alpha)
- ATRX (ATRX chromatin remodeler)
- SLFN11 (schlafen family member 11)
- CDK12 (cyclin dependent kinase 12)
- PALB2 (partner and localizer of BRCA2)
- EGFR (epidermal growth factor receptor)
- ERBB2 (erb-b2 receptor tyrosine kinase 2)
- PSMD4 (proteasome 26S subunit ubiquitin receptor, non-ATPase 4)
- PARP2 (poly(ADP-ribose) polymerase 2)

Set: TALAZOPARIB
